Set: GSTT1
Species: Homo sapiens
Database: Enrichr library BioPlex 2017
Set type: proteins that physically interact with the named protein or belong to its complex
Resource: http://bioplex.hms.harvard.edu/

Genes (10):
MID1, ZMAT5, LRP2BP, LURAP1, PRSS2, MYLK2, SPRTN, HBA2, HBB, SIRT2
